Set: pharyngeal pumping (GO:0043050)
Species: Caenorhabditis elegans
Database: WormEnrichr library Coexpression Predicted GO Biological Process 2018
Set type: genes predicted for the term from their co-expression with genes already linked to it

Genes (184):
aat-5, abts-3, ace-2, acr-8, acy-3, adt-2, aldo-1, alp-1, asb-2, atgp-1, avr-15, B0303.11, bar-1, bas-1, bli-3, bre-1, C14H10.3, C18B2.5, C26B9.5, C37C3.2, C38H2.2, camt-1, catp-7, cca-1, ccch-1,
ceh-18, clip-1, cpna-1, cpz-2, csq-1, ctsa-2, ctsa-3.1, deb-1, dgk-1, dhcr-24, dhhc-2, dlk-1, dyc-1, eat-6, eef-1A.2, egl-10, egl-15, egl-19, egl-8, emb-9, eps-8, exc-5, exc-7, F21D12.3, F35H10.10,
F54D1.6, F56F10.1, famk-1, fbl-1, feh-1, frm-3, fut-8, gap-1, gas-1, gbb-1, gcy-28, gon-1, got-1.2, gpd-3, gtl-1, haf-4, haf-9, hda-4, hif-1, him-4, hlh-11, inx-16, jph-1, K02F3.2, kcc-1,
kcc-2, kin-1, kin-2, kin-29, kin-36, klf-1, lat-2, let-756, let-805, lev-11, lfe-2, lgc-39, lgc-50, lin-14, lin-18, lin-2, madf-9, mans-2, mbl-1, mca-2, mca-3, mgl-2, mlc-1, mlc-2, mlk-1,
mlt-7, mrp-1, mup-2, myo-1, myo-3, ncr-1, nep-2, nhl-1, nhx-2, nhx-8, nhx-9, nkb-1, nkb-3, nlg-1, pat-12, pat-2, pcp-1, pcp-3, pde-1, pde-4, pde-6, pdfr-1, pept-1, pept-3, pgp-10,
pgp-3, plc-1, prdh-1, ptl-1, ptr-23, pxl-1, R07E3.1, ram-2, rig-6, saeg-1, sdha-1, sem-4, shn-1, slo-2, sma-10, sma-5, smp-2, snf-3, soc-2, strt-10, T16G12.1, tat-2, tax-6, tmc-1, tni-4,
tnt-4, tom-1, tpa-1, trak-1, tub-2, twk-8, unc-103, unc-105, unc-13, unc-14, unc-15, unc-22, unc-36, unc-43, unc-49, unc-52, unc-53, unc-58, unc-68, unc-7, unc-82, unc-89, unc-9, vab-19, vha-16,
vha-20, vha-5, vha-6, Y32F6A.4, Y47G6A.19, Y47G6A.5, Y70G10A.3, ZC190.4, ZC434.9
